Organism: Rattus norvegicus
Source: miEAA, GO Annotations indirect mature

microRNAs (2):
rno-miR-1-3p rno-miR-17-5p

microRNA set: regulation of protein complex stability (GO:0061635)
